PTCRA (Homo sapiens): relations recorded in curated interaction databases

PTCRA interacts with CTH (IntAct/BioGRID) [PMID 28514442, 33961781]; FEN1 (IntAct/BioGRID) [PMID 28514442, 33961781]; HDGFL2 (BioGRID) [PMID 26186194]; HDLBP (BioGRID) [PMID 26186194]; NOTCH3 (BioGRID) [PMID 19966856]; RHBDL3 (BioGRID) [PMID 22795130]; TCEA1 (IntAct/BioGRID) [PMID 26186194, 28514442]; UBC (BioGRID) [PMID 22795130]; USP19 (IntAct) [PMID 19465887]; VCP (BioGRID) [PMID 22795130].